Organism: Homo sapiens
Source: Harmonizome dataset COMPARTMENTS Curated Protein Localization Evidence Scores
Set type: cellular component
Association: protein-cellular component associations by integrating evidence from manual literature curation
Measurement: association by literature curation

Genes (132):
RPL35, RPL36A, RPS13, RPS12, RPS11, RPS10, RPS17, RPS16, RPS15, RPS14, RPS19, RPS18, MRPL3, RPL14, HBA2, MRPL58, RPL41, RPL32, RPL30, RPL23A, MTERF4, RPL27A, RPL13A, ZNF713, RPLP2,
RPLP1, RPLP0, HBA1, RPS15A, MRPL41, RPL15, RPL17, RPS2, RPS9, RPS8, RPSA, RPL29, RPL28, RPL24, RPL27, RPL26, RPL21, RPL23, RPL22, RPL10A, RPS3, RPS5, RPS6, RPL10, RPL11,
RPL13, RPL18, RPL19, RPL39L, FAU, MRPL36, KGD4, MRPS33, RPS27A, RPS4X, RPS7, RPL10L, RPL18A, RPS23, RPS20, RPS21, RPS28, RPS29, MRPS16, MRPS15, RPL8, RPL9, RPL6, RPL4, RPL5,
RPS25, RPS24, MRPS17, MRPS9, MRPS6, UBA52, RPL12, RPL7A, RPS4Y1, MRPL12, MRPL13, RPL37A, RPS26, RPS27, RPL3, RPL7, MRPS18A, MRPS22, MRPS21, RPL3L, RPS3A, RPL35A, RPL38, RPS18P12, MRPL27,
RPL31, MRPS24, MRPS26, MRPS18B, MRPS18C, RPL34, RACK1, NSUN4, MRPL42, RPL36, RPL39, MRPS28, RPL37, MRPL10, MRPS7, MRPL55, MRPS11, MRPL23, MRPL51, MRPS35, MRPL52, FXR2, MRPS31, MRPL1, ZCCHC17,
MRPS12, MRPL15, MRPL32, MRPS2, RPL26L1, DAP3, MRPL22

Set: ribosomal subunit
Either of the two subunits of a ribosome: the ribosomal large subunit or the ribosomal small subunit. (Gene Ontology, GO_0044391)
